Disease: hyperuricemia
Species: Rattus norvegicus
Database: Alliance of Genome Resources disease annotations
Description: An acquired metabolic disease that has material basis in an abnormally high level of uric acid in the blood.
Identifier: DOID:1920
Synonyms: blood urate raized; uricacidemia
Parent terms: is a acquired metabolic disease; is a Pathologic Processes
Child terms with annotated genes: autosomal dominant tubulointerstitial kidney disease (6); HRPT-related hyperuricemia (1)
Evidence codes: IDA direct assay; IEA electronic annotation; IEP expression pattern; IMP mutant phenotype

Associated genes (16):
- Havcr1l2 (hepatitis A virus cellular receptor 1 like 2): marker via orthology, IEA based on HAVCR1 (Hsa)
- Xdh (xanthine dehydrogenase): implicated, IDA PMID:22690247 | implicated via orthology, IEA based on XDH (Hsa)
- Havcr1l1 (hepatitis A virus cellular receptor 1 like 1): marker via orthology, IEA based on HAVCR1 (Hsa)
- Havcr1 (hepatitis A virus cellular receptor 1): marker via orthology, IEA based on HAVCR1 (Hsa)
- Slc22a2 (solute carrier family 22 member 2): marker, IEP PMID:15748710
- Lcn2 (lipocalin 2): marker via orthology, IEA based on LCN2 (Hsa)
- Ins1 (insulin 1): marker via orthology, IEA based on INS (Hsa)
- Ins2 (insulin 2): marker via orthology, IEA based on INS (Hsa)
- Apoe (apolipoprotein E): implicated via orthology, IEA based on APOE (Hsa)
- Urah (urate (5-hydroxyiso-) hydrolase): implicated via orthology, IEA based on Urah (Mmu)
- Abcg2 (ATP binding cassette subfamily G member 2): implicated via orthology, IEA based on Abcg2 (Mmu)
- Slc2a9 (solute carrier family 2 member 9): implicated via orthology, IEA based on Slc2a9 (Mmu)
- Uox (urate oxidase): implicated, IMP PMID:32368418; IMP (Uox<em1Cya>) PMID:32368418 | implicated via orthology, IEA based on Uox (Mmu), Uro (Dme)
- Stat3 (signal transducer and activator of transcription 3): implicated, IDA PMID:23442673
- Timd2 (T-cell immunoglobulin and mucin domain containing 2): marker via orthology, IEA based on HAVCR1 (Hsa)
- Jak2 (Janus kinase 2): implicated, IDA PMID:23442673

Further genes annotated to more specific terms (7):
Apoa4 Hnf1b Hprt1 Muc1 Ren Sec61a1 Umod
